GO term: positive regulation of cell communication by electrical coupling involved in cardiac conduction
Species: Homo sapiens
Database: Gene Ontology annotations
Description: Any process that activates or increases the frequency, rate or extent of cell communication by electrical coupling involved in cardiac conduction.
Identifier: GO:1901846
Synonyms: up regulation of cell communication by electrical coupling involved in cardiac conduction; up-regulation of cell communication by electrical coupling involved in cardiac conduction; upregulation of cell communication by electrical coupling involved in cardiac conduction
Parent terms: is a positive regulation of cell communication by electrical coupling; is a regulation of cell communication by electrical coupling involved in cardiac conduction
Regulates: positively regulates cell communication by electrical coupling involved in cardiac conduction
Aspect: biological process
Evidence codes: ISS sequence or structural similarity; TAS traceable author statement

Genes annotated directly (2):
- TRDN (triadin): involved in, ISS (occurs in cardiac muscle cell)
- TBX5 (T-box transcription factor 5): acts upstream of, TAS PMID:15289437
